Peripheral Arterial Disease
Homo sapiens, Harmonizome dataset HuGE Navigator Gene-Phenotype Associations

Set type: phenotype
Association: gene-phenotype associations by automated GWAS curation
Measurement: genetic association by text-mining

Genes (28):
ABO, ACE, ADIPOQ, AGTR1, BRAP, CBS, CDKN1B, CDKN2B-AS1, CYP2B6, F2, F5, HIF1A, HLA-DRB1, ICAM1, ITGA2, JAK2, LPA, MPO, MTHFR, NOS3, NPPA, NPPB, PON3, SELE, SYTL3,
TCF7L2, TERT, VEGFA
